abnormal RNA 3'-end processing during cellular response to endoplasmic reticulum stress
Schizosaccharomyces pombe, PomBase single-locus phenotype annotations

A cellular process phenotype observed in the vegetative growth phase of the life cycle in which formation of the mature 3' end of an RNA molecule is abnormal during a cellular response to endoplasmic reticulum stress.

Identifier: FYPO:0005909
Synonyms: abnormal RNA 3'-end processing during cellular response to endoplasmic reticulum stress during vegetative growth; abnormal RNA 3'-end processing during cellular response to ER stress
Parent terms: is a abnormal RNA 3'-end processing {xref="PomBase:vw"}

Genes whose perturbation gives this phenotype (2):
- ire1 (serine/threonine protein kinase Ppk4): ire1delta (deletion, Other) PMID:23066505
- bip1 (ER heat shock protein BiP): bip1-deltaTTAACTGGTG\C (partial_nucleotide_deletion, Not assayed or wild type, Other) PMID:23066505; bip1-G2365C (nucleotide_mutation, Not assayed or wild type, Other) PMID:23066505; bip1-G2365T (nucleotide_mutation, Not assayed or wild type, Other) PMID:23066505
